atrioventricular valve development
Macaca mulatta, Gene Ontology annotations

The progression of the atrioventricular valve over time, from its formation to the mature structure.

Identifier: GO:0003171
Synonyms: AV valve development
Parent terms: is a heart valve development
Child terms with annotated genes: mitral valve development (11); tricuspid valve development (7); atrioventricular valve morphogenesis (16)
Aspect: biological process
Evidence codes: IEA electronic annotation

Genes annotated directly (3):
- APLNR (apelin receptor): involved in, IEA
- BMPR1A (bone morphogenetic protein receptor type 1A): involved in, IEA
- TBX20 (T-box transcription factor 20): involved in, IEA

Further genes annotated to more specific terms (16):
ACVR1, ADAMTS19, BMPR2, DCHS1, EFNA1, GATA4, GJA5, HEY2, HEYL, NOTCH1, SLIT3, SMAD6, SOX4, TGFB2, TGFBR2, ZFPM1
